Organism: Mus musculus
Source: CellMarker 2.0
Tissue: Kidney
Condition: normal

Marker genes (7):
- Acta2 (actin alpha 2, smooth muscle, aorta): experiment (PMID 30826016)
- Cnn1 (calponin 1): experiment (PMID 30826016)
- Myh11 (myosin, heavy polypeptide 11, smooth muscle): experiment (PMID 30826016)
- NOX5: experiment (PMID 35275988)
- SM22-α: experiment (PMID 35275988)
- Smtn (smoothelin): experiment (PMID 30826016)
- Tagln (transgelin): experiment (PMID 30826016)

Cell type: Smooth muscle cell, Kidney
Cell Ontology: CL:0000192
Papers: Representation and relative abundance of cell-type selective markers in whole-kidney RNA-Seq data. Kidney international 2019 (PMID 30826016) | However, markers characteristic  of M2 Macrophagesuch as Cd204, IL-10 and arginase-1 (Arg-1) were not altered by the  presence of NOX5 expression and diabetes in Nox4 KO mice (Fig. S4 C-E). Diabetes 2022 (PMID 35275988)
